Gene set: OVCAR-8
Species: Homo sapiens
Database: Enrichr library DepMap CRISPR GeneDependency CellLines 2023
Set type: genes whose CRISPR knockout reduces the fitness of a cancer cell line
Resource: https://depmap.org/

Genes (409):
AARS2, ACAD9, ACSL3, ADAT2, ADAT3, ADH5, ADSS2, AGAP9, AHCYL1, AIFM1, ALDOC, AMY2A, ANAPC13, AQP7, ARID2, ARMC5, ASCC3, ATAD3A, ATAD5, ATP5MC1, ATP5MC2, ATP5ME, ATP5MG, ATP5PF, ATP5PO,
ATXN10, AURKAIP1, BAP1, BARD1, BET1, BRAT1, BRCA1, BRD2, BRD7, BRI3, BTAF1, C18ORF21, C19orf25, C1D, C1QBP, C3orf38, C9orf78, CAD, CARM1, CCDC12, CCDC43, CCDC6, CD2BP2, CDC42SE1, CDS2,
CFDP1, CHTF18, CHTF8, CHTOP, CLUH, CNOT2, COA5, COASY, COG6, COG7, COX6B1, COX6C, COXFA4, CPAP, CTAGE9, CTDNEP1, CWC25, CXADR, CXXC1, DCTN1, DDI2, DDX1, DDX28, DHX30, DNAJC13,
DNAJC19, DNAJC2, DNLZ, DOLK, DPH1, DPH6, DPY30, DROSHA, DSCC1, E2F3, EARS2, EEF1A1, EEFSEC, EHMT2, EIF5AL1, EIF5B, ELMO2, ELOF1, EMC1, ENO1, ERAL1, ERCC6L, EXOC4, FAAP24, FARS2,
FBXO42, FCGR1A, FERMT2, FOSL1, G6PD, GADD45GIP1, GATAD2A, GFM1, GGNBP2, GGTLC1, GMNN, GOLGA8R, GOLT1B, GPAT2, GPI, H2AC7, H3-3B, H3-4, H3C11, HARS2, HEXIM1, HIGD2A, HIKESHI, HNRNPA1, HNRNPA1L2,
HNRNPF, HSD17B10, HSP90AA1, HSPA14, HUS1, ICE2, IDH3A, IFITM2, IKBKG, IMPDH2, INHBE, INTS10, INTS13, INTS14, INTS15, INTS4, ISCA1, ITGAV, JUN, KCTD10, KDM8, KDSR, KIF22, KLF16, KRTAP17-1,
KRTAP21-1, KRTAP4-9, LARS2, LCE1B, LCE1F, LCE2C, LEMD2, LGALS9, LIG1, LRRC37A2, LRRC37A3, LRRC37B, LSM12, LSM14A, MALL, MAP2K7, MAP3K7, MAPK14, MARCHF9, MATR3, MBTPS2, MCMBP, MED10, MED7, METTL17,
MIMS1, MIX23, MPHOSPH6, MRE11, MRM3, MRPL11, MRPL12, MRPL14, MRPL15, MRPL16, MRPL17, MRPL18, MRPL19, MRPL2, MRPL20, MRPL22, MRPL23, MRPL24, MRPL28, MRPL3, MRPL40, MRPL42, MRPL46, MRPL47, MRPL50,
MRPL54, MRPL9, MRPS15, MRPS17, MRPS2, MRPS25, MRPS26, MRPS27, MRPS28, MRPS30, MRPS31, MRPS33, MRPS35, MRPS6, MRPS7, MTA2, MTG1, MTIF2, MTRF1L, MZT2A, NAA35, NACA2, NAMPT, NASP, NCOA4,
NDUFA13, NDUFA5, NDUFA8, NDUFB4, NDUFS2, NFRKB, NFYA, NGLY1, NME2, NME6, NPM1, NRDC, NSMCE1, NSMCE2, NSRP1, NSUN4, NUP35, NUP58, NUTM2A, NXT1, OR1E2, OR4K1, OR6C6, OR7G2, ORC2,
ORC3, OTUD5, PABIR1, PALB2, PARN, PARS2, PDCD5, PDCL3, PGP, PITRM1, PLEKHM1, PMVK, PNISR, PNKP, POLE3, POLE4, POLG, POLQ, POLR1G, POLR2M, POLR3D, POTEH, PPA2, PQBP1, PRAMEF18,
PRCC, PRDM10, PRKRIP1, PRORP, PSMF1, PSTK, PTAR1, PTCD1, PTMS, PYM1, QRSL1, RAD51B, RARS2, RBIS, RCC1L, RELA, REV3L, RFC1, RGPD4, RMI2, RNASEH2A, RNF168, RNF40, RPIA, RPL13A,
RPL15, RPL21, RPL23A, RPL35A, RPL36A, RPL6, RPL7L1, RPS10, RPS2, RPSA, RPUSD4, RRN3, RRP36, RSAD1, RTN4IP1, RTRAF, RTTN, SCNM1, SCYL1, SEC11A, SEC62, SEPHS2, SEPSECS, SEPTIN2, SFTA2,
SLC25A26, SLC25A41, SLC39A10, SMIM3, SNRPA, SNRPD3, SPRR1B, SPTLC2, SPTSSA, SREBF1, SSBP1, STARD7, STEEP1, SUMO2, SUPT3H, TADA2A, TADA3, TAF13, TAF1D, TAFAZZIN, TBL1XR1, TCERG1, TEFM, TEN1, TKT,
TMEM11, TMSB10, TNPO1, TOMM70, TPRKB, TRAPPC2L, TRMT10C, TRMT6, TRMT61A, TSEN34, TSLIG3B, TUFM, TWNK, TXNRD1, UBA5, UBC, UBE2S, UBE2V1, UBIAD1, UBR5, UCHL5, UFC1, UFL1, UFM1, UMPS,
UNC50, UQCR10, USE1, USP1, UTP14A, VEZT, VPS4A, VPS54, WAC, WAPL, WARS2, WDR26, WDR36, WDR48, WDR70, WDR73, XRCC2, XYLT2, YAP1, YEATS2, YWHAZ, ZC3H13, ZEB2, ZFC3H1, ZNF143,
ZNF236, ZNF593, ZNF622, ZNF658, ZNF730, ZNF91, ZNF98, ZRANB2, ZZZ3
